Cell type: Bergmann glial cell, Brain
Species: Mus musculus
Database: CellMarker 2.0
Cell Ontology: CL:0000644
Papers: Single-cell profiling of the developing mouse brain and spinal cord with split-pool barcoding. Science (New York, N.Y.) 2018 (PMID 29545511)
Tissue: Brain
Condition: normal

Marker genes (50):
- Aldh1l1 (aldehyde dehydrogenase 1 family, member L1): single-cell sequencing (PMID 29545511)
- Aqp4 (aquaporin 4): single-cell sequencing (PMID 29545511)
- Arhgef26 (Rho guanine nucleotide exchange factor 26): single-cell sequencing (PMID 29545511)
- Arhgef4 (Rho guanine nucleotide exchange factor 4): single-cell sequencing (PMID 29545511)
- Bmpr1b (bone morphogenetic protein receptor, type 1B): single-cell sequencing (PMID 29545511)
- Col23a1 (collagen, type XXIII, alpha 1): single-cell sequencing (PMID 29545511)
- Ednrb (endothelin receptor type B): single-cell sequencing (PMID 29545511)
- Emid1 (EMI domain containing 1): single-cell sequencing (PMID 29545511)
- Eps15 (EGFR pathway substrate 15): single-cell sequencing (PMID 29545511)
- Fbxl7 (F-box and leucine-rich repeat protein 7): single-cell sequencing (PMID 29545511)
- Fgfr1 (fibroblast growth factor receptor 1): single-cell sequencing (PMID 29545511)
- Gli2 (GLI-Kruppel family member GLI2): single-cell sequencing (PMID 29545511)
- Gli3 (GLI-Kruppel family member GLI3): single-cell sequencing (PMID 29545511)
- Gm3764 (predicted gene 3764): single-cell sequencing (PMID 29545511)
- Gpm6b (glycoprotein m6b): single-cell sequencing (PMID 29545511)
- Greb1l (growth regulation by estrogen in breast cancer-like): single-cell sequencing (PMID 29545511)
- Grid2 (glutamate receptor, ionotropic, delta 2): single-cell sequencing (PMID 29545511)
- Gsap (gamma-secretase activating protein): single-cell sequencing (PMID 29545511)
- Lrig1 (leucine-rich repeats and immunoglobulin-like domains 1): single-cell sequencing (PMID 29545511)
- Luzp2 (leucine zipper protein 2): single-cell sequencing (PMID 29545511)
- Mcc (mutated in colorectal cancers): single-cell sequencing (PMID 29545511)
- Megf10 (multiple EGF-like-domains 10): single-cell sequencing (PMID 29545511)
- Meis1 (Meis homeobox 1): single-cell sequencing (PMID 29545511)
- Nhsl1 (NHS like 1): single-cell sequencing (PMID 29545511)
- Npas3 (neuronal PAS domain protein 3): single-cell sequencing (PMID 29545511)
- Nwd1 (NACHT and WD repeat domain containing 1): single-cell sequencing (PMID 29545511)
- Paqr8 (progestin and adipoQ receptor family member VIII): single-cell sequencing (PMID 29545511)
- Pax3 (paired box 3): single-cell sequencing (PMID 29545511)
- Pcx (pyruvate carboxylase): single-cell sequencing (PMID 29545511)
- Pde3a (phosphodiesterase 3A, cGMP inhibited): single-cell sequencing (PMID 29545511)
- Pdzrn3 (PDZ domain containing RING finger 3): single-cell sequencing (PMID 29545511)
- Pla2g7 (phospholipase A2, group VII (platelet-activating factor acetylhydrolase, plasma)): single-cell sequencing (PMID 29545511)
- Plce1 (phospholipase C, epsilon 1): single-cell sequencing (PMID 29545511)
- Plpp3 (phospholipid phosphatase 3): reported as Ppap2b; single-cell sequencing (PMID 29545511)
- Prex1 (phosphatidylinositol-3,4,5-trisphosphate-dependent Rac exchange factor 1): single-cell sequencing (PMID 29545511)
- Prex2 (phosphatidylinositol-3,4,5-trisphosphate-dependent Rac exchange factor 2): single-cell sequencing (PMID 29545511)
- Rfx4 (regulatory factor X, 4 (influences HLA class II expression)): single-cell sequencing (PMID 29545511)
- Rgma (repulsive guidance molecule family member A): single-cell sequencing (PMID 29545511)
- Sfxn5 (sideroflexin 5): single-cell sequencing (PMID 29545511)
- Sh3pxd2b (SH3 and PX domains 2B): single-cell sequencing (PMID 29545511)
- Shroom3 (shroom family member 3): single-cell sequencing (PMID 29545511)
- Slc1a3 (solute carrier family 1 (glial high affinity glutamate transporter), member 3): single-cell sequencing (PMID 29545511)
- Slc4a4 (solute carrier family 4 (anion exchanger), member 4): single-cell sequencing (PMID 29545511)
- Sned1 (sushi, nidogen and EGF-like domains 1): single-cell sequencing (PMID 29545511)
- Sparcl1 (SPARC-like 1): single-cell sequencing (PMID 29545511)
- Stk32a (serine/threonine kinase 32A): single-cell sequencing (PMID 29545511)
- Tcf7l1 (transcription factor 7 like 1 (T cell specific, HMG box)): single-cell sequencing (PMID 29545511)
- Tnc (tenascin C): single-cell sequencing (PMID 29545511)
- Usp6nl (USP6 N-terminal like): single-cell sequencing (PMID 29545511)
- Vcan (versican): single-cell sequencing (PMID 29545511)
